Set: drg2
Species: Homo sapiens
Database: Harmonizome dataset GeneRIF Biological Term Annotations
Description: developmentally regulated GTP binding protein 2. This gene encodes a GTP-binding protein known to function in the regulation of cell growth and differentiation. Read-through transcripts containing this gene and a downstream gene have been identified, but they are not thought to encode a fusion protein. This gene is located within the Smith-Magenis syndrome region on chromosome 17. [provided by RefSeq, Jan 2012] (NCBI Entrez Gene Database, 1819)
Set type: biological term
Association: gene-biological term associations from literature-supported statements describing functions of genes
Measurement: association by literature curation

Genes (2):
SP1, DRG2
